Organism: Danio rerio
Source: Gene Ontology annotations
Aspect: biological process
Evidence codes: IBA biological aspect of ancestor; ISS sequence or structural similarity

Genes annotated directly (1):
- tmem35a (transmembrane protein 35A): involved in, ISS; IBA

GO term: positive regulation of protein localization to cell surface
Any process that activates or increases the frequency, rate or extent of protein localization to the cell surface.
Identifier: GO:2000010
Synonyms: positive regulation of protein localisation at cell surface; positive regulation of protein localization at cell surface
Parent terms: is a positive regulation of protein localization; is a regulation of protein localization to cell surface
Regulates: positively regulates protein localization to cell surface
